# ethanol metabolic process

Organism: Aspergillus nidulans FGSC A4
Source: Gene Ontology annotations
Aspect: biological process
Evidence codes: IEA electronic annotation; IMP mutant phenotype

The chemical reactions and pathways involving ethanol, CH3-CH2-OH, a colorless, water-miscible, flammable liquid produced by alcoholic fermentation.

Genes annotated directly (4):
- alcA: involved in, IEA
- alcC: involved in, IEA
- aldA: acts upstream of or within, IMP PMID:11102439
- ANIA_03412 (Mpv17/PMP22 family protein): involved in, IEA

Further genes annotated to more specific terms (5):
acpA, alcR, alcS, ANIA_08390, ANIA_08980

Identifier: GO:0006067
Synonyms: ethanol metabolism
Parent terms: is a primary alcohol metabolic process
Child terms with annotated genes: ethanol catabolic process (7)
